Organism: Xenopus laevis
Source: Alliance of Genome Resources disease annotations
Evidence codes: IEA electronic annotation

Associated genes (2):
- coch.L (cochlin L homeolog): implicated via orthology, IEA based on COCH (Hsa)
- coch.S (cochlin S homeolog): implicated via orthology, IEA based on COCH (Hsa)

Disease: autosomal dominant nonsyndromic deafness 9
An autosomal dominant nonsyndromic deafness that is characterized by postlingual onset in the second decade with high frequency progressive hearing loss and has material basis in mutation in the COCH gene on chromosome 14q12.
Identifier: DOID:0110593
Synonyms: autosomal dominant deafness 9; AUTOSOMAL DOMINANT NONSYNDROMIC HEARING LOSS 9; DFNA9
Parent terms: is a autosomal dominant nonsyndromic deafness
